GO term: establishment of planar polarity
Species: Xenopus tropicalis
Database: Gene Ontology annotations
Description: Coordinated organization of groups of cells in the plane of an epithelium, such that they all orient to similar coordinates.
Identifier: GO:0001736
Parent terms: is a establishment of tissue polarity; part of morphogenesis of a polarized epithelium
Child terms with annotated genes: protein localization involved in establishment of planar polarity (2)
Aspect: biological process
Evidence codes: IBA biological aspect of ancestor; IEA electronic annotation; ISS sequence or structural similarity

Genes annotated directly (7):
- intu (inturned planar cell polarity protein): acts upstream of or within, IEA
- vangl2 (VANGL planar cell polarity protein 2): acts upstream of or within, ISS | involved in, IBA
- prickle1 (prickle planar cell polarity protein 1): acts upstream of or within, ISS
- dvl2 (dishevelled segment polarity protein 2): acts upstream of or within, ISS
- celsr2 (cadherin EGF LAG seven-pass G-type receptor 2): acts upstream of or within, IEA
- fat4 (FAT atypical cadherin 4): acts upstream of or within, IEA
- fuz (fuzzy planar cell polarity protein): acts upstream of or within, ISS

Further genes annotated to more specific terms (2):
LOC100494953 nphp1
